Disease: combined pituitary hormone deficiency 3
Species: Mus musculus
Database: Alliance of Genome Resources disease annotations
Description: A combined pituitary hormone deficiency that has material basis in homozygous mutation in the LHX3 gene on chromosome 9q34.
Identifier: DOID:0061021
Synonyms: COMBINED PITUITARY HORMONE DEFICIENCY TYPE 3; combined pituitary hormone deficiency with rigid cervical spine; CPHD3; NON-ACQUIRED COMBINED PITUITARY HORMONE DEFICIENCY; Non-acquired combined pituitary hormone deficiency-deafness-rigid cervical spine syndrome; NON-ACQUIRED COMBINED PITUITARY HORMONE DEFICIENCY WITH SPINE ABNORMALITIES
Parent terms: is a autosomal recessive disease; is a sensorineural hearing loss; is a combined pituitary hormone deficiency
Evidence codes: IEA electronic annotation

Associated genes (1):
- Lhx3 (LIM homeobox protein 3): implicated via orthology, IEA based on LHX3 (Hsa)
